Organism: Homo sapiens
Source: Harmonizome dataset DisGeNET Gene-Disease Associations
Set type: disease
Association: gene-disease associations curated from genetic association studies
Measurement: genetic association by data aggregation from genome-wide association and other genetic association studies

Genes (142):
ABCA4 ABCC1 ADAR ATN1 ATP11A ATP5F1E ATP5MK ATP5PF BCS1L C19orf12 CDSN COQ4 COQ8A COX10 COX15 COX4I1 COX5A COX8A CPOX CRAT CUTC DLD ECHS1 EDN1 EMC3
EME2 ETHE1 FARP2 FARS2 FOXRED1 FXN GFM1 GFM2 GH1 GHR GNA12 GTPBP3 GYG2 HIBCH HIF1A HSD17B6 IARS2 KIDINS220 KITLG LAMA2 LIAS LIPT1 LRPPRC MARCKSL1 MRC1
MRPS34 MSH2 MSH6 MT-ATP6 MT-ATP8 MT-CO1 MT-CO3 MT-CYB MT-ND1 MT-ND2 MT-ND3 MT-ND4 MT-ND5 MT-ND6 MTFMT MTO1 MTOR MTRFR NARS2 NDUFA1 NDUFA10 NDUFA12 NDUFA2 NDUFA5 NDUFA9
NDUFAF2 NDUFAF3 NDUFAF4 NDUFAF5 NDUFAF6 NDUFS1 NDUFS2 NDUFS3 NDUFS4 NDUFS6 NDUFS7 NDUFS8 NDUFV1 NDUFV2 NF1 NPTX2 OGDH PANK2 PARL PDHA1 PDHB PDHX PDK1 PDP1 PDSS2
PET100 PET117 PGD PMS2 PNPT1 POLG PTCD3 PTGS1 PTPN11 RANBP2 RPS6KB1 SCO2 SDHA SDHAF1 SDHB SLC19A3 SLC25A19 SLC25A46 SLC39A8 SLIRP SOD2 SRSF2 SUCLA2 SUCLG1 SURF1
TACO1 TBPL1 TFPI TIMMDC1 TKT TNF TPK1 TRMU TSFM TTC19 TXNRD1 TYMP TYRP1 UQCRQ URI1 VTN WLS

Gene list: Leigh Disease
A mitochondrial metabolism disease characterized by progressive loss of mental and movement abilities. Symptoms usually begin between ages of three months and two years and include loss of appetite, vomiting, irritability and seizure activity. (Human Disease Ontology, DOID_3652)
Link: https://www.disgenet.org/browser/0/1/0/C0023264
